# TG(18:1(9Z)/18:0/20:3n6)

Organism: Homo sapiens
Source: Harmonizome dataset HMDB Metabolites of Enzymes
Set type: metabolite
Association: protein-metabolite associations by manual literature curation
Measurement: association by literature curation

Genes (34):
- APOA1 (apolipoprotein A1)
- APOA4 (apolipoprotein A4)
- APOA5 (apolipoprotein A5)
- APOB (apolipoprotein B)
- APOC3 (apolipoprotein C3)
- APOE (apolipoprotein E)
- CD36 (CD36 molecule (CD36 blood group))
- CEL (carboxyl ester lipase)
- CES1 (carboxylesterase 1)
- CETP (cholesteryl ester transfer protein)
- CPT1A (carnitine palmitoyltransferase 1A)
- CPT1B (carnitine palmitoyltransferase 1B)
- CPT2 (carnitine palmitoyltransferase 2)
- DGAT1 (diacylglycerol O-acyltransferase 1)
- DGAT2 (diacylglycerol O-acyltransferase 2)
- LIPA (lipase A, lysosomal acid type)
- LIPC (lipase C, hepatic type)
- LIPE (lipase E, hormone sensitive type)
- LIPF (lipase F, gastric type)
- LIPG (lipase G, endothelial type)
- LPL (lipoprotein lipase)
- MGLL (monoglyceride lipase)
- MOGAT1 (monoacylglycerol O-acyltransferase 1)
- MOGAT2 (monoacylglycerol O-acyltransferase 2)
- MOGAT3 (monoacylglycerol O-acyltransferase 3)
- MTTP (microsomal triglyceride transfer protein)
- P4HB (prolyl 4-hydroxylase subunit beta)
- PLB1 (phospholipase B1)
- PNLIP (pancreatic lipase)
- PNLIPRP1 (pancreatic lipase related protein 1)
- PNLIPRP2 (pancreatic lipase related protein 2 (gene/pseudogene))
- PNPLA3 (patatin like domain 3, 1-acylglycerol-3-phosphate O-acyltransferase)
- PNPLA4 (patatin like domain 4, phospholipase and triacylglycerol lipase)
- SLC27A1 (solute carrier family 27 member 1)

Link: http://www.hmdb.ca/metabolites/HMDB49769
